Organism: Homo sapiens
Source: Harmonizome dataset GeneRIF Biological Term Annotations
Set type: biological term
Association: gene-biological term associations from literature-supported statements describing functions of genes
Measurement: association by literature curation

Genes (14):
- HSPA1A (heat shock protein family A (Hsp70) member 1A)
- PBRM1 (polybromo 1)
- ERVW-1 (endogenous retrovirus group W member 1, envelope)
- MAP3K3 (mitogen-activated protein kinase kinase kinase 3)
- PRKCI (protein kinase C iota)
- NFKB1 (nuclear factor kappa B subunit 1)
- SQSTM1 (sequestosome 1)
- NBR1 (NBR1 autophagy cargo receptor)
- PARD6A (par-6 family cell polarity regulator alpha)
- PRKD3 (protein kinase D3)
- RIGI (RNA sensor RIG-I)
- PLK1 (polo like kinase 1)
- IPO5 (importin 5)
- DDX21 (DExD-box helicase 21)

Set: pb1
